Organism: Rattus norvegicus
Source: Gene Ontology annotations
Aspect: cellular component
Evidence codes: IBA biological aspect of ancestor; IEA electronic annotation; ISO sequence orthology; ISS sequence or structural similarity; TAS traceable author statement

Genes annotated directly (5):
- Cul5 (cullin 5): part of, TAS PMID:12821186; ISS; IBA; ISO
- Elob (elongin B): part of, ISS; IBA; ISO
- Eloc (elongin C): part of, ISS; ISO
- Klhdc1 (kelch domain containing 1): is active in, IEA; ISO
- Socs2 (suppressor of cytokine signaling 2): part of, ISS; ISO

Genes annotated directly: part of, IEA; ISO (5):
- Asb11 (ankyrin repeat and SOCS box containing 11)
- Asb7 (ankyrin repeat and SOCS box-containing 7)
- Asb9 (ankyrin repeat and SOCS box-containing 9)
- Rnf7 (ring finger protein 7)
- Socs7 (suppressor of cytokine signaling 7)

Genes annotated directly: part of, ISO (9):
Asb4, Rbx1, Asb2, Spsb3, Rab40c, Pcmtd1, Arih2, Ankrd9, Lrrc58

Genes annotated directly: part of, IBA (8):
- Asb10 (ankyrin repeat and SOCS box-containing 10)
- Asb14 (ankyrin repeat and SOCS box-containing 14)
- Asb16 (ankyrin repeat and SOCS box-containing 16)
- Asb18 (ankyrin repeat and SOCS box-containing 18)
- Elobl9 (elongin B like 9)
- ENSRNOG00000066836
- LOC134480734 (elongin-B-like)
- Lrrc41 (leucine rich repeat containing 41)

GO term: Cul5-RING ubiquitin ligase complex
A ubiquitin ligase complex in which a cullin from the Cul5 subfamily and a RING domain protein form the catalytic core; substrate specificity is conferred by an elongin-BC adaptor and a SOCS/BC box protein.
Identifier: GO:0031466
Synonyms: CDL5 complex; CRL5 complex; cullin-RING ligase 5
Parent terms: is a cullin-RING ubiquitin ligase complex
